Organism: Homo sapiens
Source: Harmonizome dataset GeneRIF Biological Term Annotations
Set type: biological term
Association: gene-biological term associations from literature-supported statements describing functions of genes
Measurement: association by literature curation

Genes (60):
ITGA4, LDOC1, YWHAQ, MIR146A, GATA1, CDKN1A, PRKCE, CREBZF, RAB27A, SLC4A4, IGF1, ADAM17, SP1, YBX1, MAP2K1, EGR1, SPHK1, ADAM10, CFTR, S1PR1, MYB, REST, JUN, ITGA5, TBC1D4,
TSPO, RAF1, IL2, MTTP, NFKB1, CYP19A1, HEMGN, SLC9A3, EGFR, C3, EGF, MCL1, ABCB4, MUC5AC, FCGR3B, MMP9, MAPK8, PRKCD, CCN5, SELPLG, SELP, RALBP1, TNF, PTPRC, SMN1,
CCND1, MMP2, FOSB, SRC, PRKCA, ATIC, H2AX, CCNT1, PRKCB, FN1

Gene list: pma
